Organism: Mus musculus
Source: Rat Genome Database disease ontology annotations
Evidence codes: IAGP association of genotype and phenotype; IEP expression pattern; ISO sequence orthology

Genes annotated directly (28):
- Il1a (interleukin 1 alpha): ISO from CTD PMID:19035492
- Cx3cl1 (C-X3-C motif chemokine ligand 1): ISO PMID:22394569
- Tlr4 (toll-like receptor 4): ISO PMID:19953283
- Mmp9 (matrix metallopeptidase 9): ISO PMID:11157561
- Hgf (hepatocyte growth factor): disease progression, ISO PMID:8952317
- Cd40 (CD40 antigen): ISO PMID:18050371
- Stat4 (signal transducer and activator of transcription 4): ISO PMID:22402141
- Il18 (interleukin 18): ISO PMID:20601655
- C9 (complement component 9): ISO from CTD PMID:11359403
- Cd36 (CD36 molecule): ISO PMID:17572512
- Fas (Fas cell surface death receptor): ISO PMID:9182923
- Thbd (thrombomodulin): ISO PMID:17899683
- Tlr2 (toll-like receptor 2): ISO PMID:19953283
- Cd40lg (CD40 ligand): ISO PMID:18050371
- Il4 (interleukin 4): ISO PMID:19953283
- Tlr9 (toll-like receptor 9): ISO PMID:19953283
- Robo1 (roundabout guidance receptor 1): ISO PMID:32213157
- Il1b (interleukin 1 beta): ISO from CTD PMID:19035492
- Mbl2 (mannose-binding lectin (protein C) 2): susceptibility, ISO PMID:12485445
- Slit2 (slit guidance ligand 2): ISO PMID:32213157
- Mmp1a (matrix metallopeptidase 1a (interstitial collagenase)): IEP PMID:11157561
- H2-M2 (histocompatibility 2, M region locus 2): ISO from CTD PMID:3501473
- C2 (complement C2): ISO from CTD PMID:3501473
- Ifng (interferon gamma): ISO PMID:19953283
- Tnf (tumor necrosis factor): ISO from CTD PMID:19035492
- Pms1 (PMS1 homolog 1, mismatch repair system component): ISO PMID:15856462
- Ccr2 (C-C motif chemokine receptor 2): ISO PMID:15772970
- Angptl2 (angiopoietin-like 2): IAGP from MouseDO

Further genes annotated to more specific terms (13):
H2-Q4 Tnfrsf13b Vdr Lta Ikbkg Gstm1 Psmb8 Cfb Dock11 C3 Otulin H2-Aa Havcr2

Disease: dermatomyositis
A myositis that results in inflammation located in muscle or located in skin where a skin rash is often seen prior to the onset of muscle weakness. The disease may result from either a viral infection or an autoimmune reaction.
Identifier: DOID:10223
Synonyms: dermatopolymyositis; polymyositis-dermatomyositis; polymyositis with skin involvement
Parent terms: is a polymyositis; is a skin disease; is a connective tissue disease
Child terms with annotated genes: panniculitis (14); Amyopathic Dermatomyositis (1)
